Organism: Xenopus tropicalis
Source: Gene Ontology annotations
Aspect: biological process
Evidence codes: ISS sequence or structural similarity

Genes annotated directly (1):
- larp7 (La ribonucleoprotein domain family member 7): acts upstream of or within, ISS

GO term: positive regulation of snRNA transcription by RNA polymerase II
Any process that activates or increases the frequency, rate or extent of snRNA transcription mediated by RNA polymerase II.
Identifier: GO:1905382
Synonyms: positive regulation of snRNA transcription from Pol II promoter; positive regulation of snRNA transcription from RNA polymerase II promoter; up regulation of snRNA transcription from Pol II promoter; up regulation of snRNA transcription from RNA polymerase II promoter; up-regulation of snRNA transcription from Pol II promoter; up-regulation of snRNA transcription from RNA polymerase II promoter
Parent terms: is a positive regulation of transcription by RNA polymerase II; is a regulation of snRNA transcription by RNA polymerase II
Regulates: positively regulates snRNA transcription by RNA polymerase II
